CEBPD (CCAAT enhancer binding protein delta)
Homo sapiens, TransmiR v3, literature

Activated microRNAs (5):
- hsa-mir-135a: PMID 25554493
- hsa-mir-193b: PMID 27918099
- hsa-mir-3154: THP-1, Luciferase reporter assay; PMID 29120412
- hsa-mir-3162: THP-1, Luciferase reporter assay; PMID 29120412
- hsa-mir-744: THP-1, Luciferase reporter assay; PMID 29120412

Repressed microRNAs (1):
- hsa-mir-429: BFTC909;TCCSUP, ChIP, Luciferase reporter assay; PMID 34954904
